Prominent fingertip pads
Homo sapiens, DisGeNET, all sources

UMLS: C1835807
Class: Finding

Score 0.1 to 0.3 (16):
CREBBP, EP300, EZH2, HNRNPK, SCN8A, KDM6A, KMT2D, CDK13, MED12, SRCAP, ANKRD11, ARID1B, PCDH19, TBL1XR1, EHMT1, KANSL1
